Gene list: Death in childhood
Species: Homo sapiens
Database: Enrichr library DisGeNET
Set type: genes associated with a disease
Resource: https://www.disgenet.org

Genes (21):
- ABAT (4-aminobutyrate aminotransferase)
- ABCB11 (ATP binding cassette subfamily B member 11)
- ATP7A (ATPase copper transporting alpha)
- ERCC2 (ERCC excision repair 2, TFIIH core complex helicase subunit)
- ERCC6 (ERCC excision repair 6, chromatin remodeling factor)
- FKRP (fukutin related protein)
- GNPTAB (N-acetylglucosamine-1-phosphate transferase subunits alpha and beta)
- HMGCL (3-hydroxy-3-methylglutaryl-CoA lyase)
- NFIX (nuclear factor I X)
- OGDH (oxoglutarate dehydrogenase)
- PEX5 (peroxisomal biogenesis factor 5)
- PSAP (prosaposin)
- RAB27A (RAB27A, member RAS oncogene family)
- RARS2 (arginyl-tRNA synthetase 2, mitochondrial)
- RNASEH2A (ribonuclease H2 subunit A)
- RNASEH2C (ribonuclease H2 subunit C)
- SLC17A5 (solute carrier family 17 member 5)
- SLC25A22 (solute carrier family 25 member 22)
- STT3B (STT3 oligosaccharyltransferase complex catalytic subunit B)
- TSFM (Ts translation elongation factor, mitochondrial)
- UBR1 (ubiquitin protein ligase E3 component n-recognin 1)
